glycogen binding
Drosophila melanogaster, Gene Ontology annotations

Binding to glycogen.

Identifier: GO:2001069
Parent terms: is a polysaccharide binding
Aspect: molecular function
Evidence codes: IBA biological aspect of ancestor; IDA direct assay

Genes annotated directly (2):
- Gbs-70E (Glycogen binding subunit 70E): enables, IDA PMID:24727027; IBA
- Gbs-76A (Glycogen binding subunit 76A): enables, IBA
